Organism: Homo sapiens
Source: Probes & Drugs

Targets (6):
- FBXO3 (F-box protein 3): biochemical pActivity 5.2
- KDM4E (lysine demethylase 4E): biochemical pActivity 4.8
- L3MBTL1 (L3MBTL histone methyl-lysine binding protein 1): biochemical pActivity 4.55
- LAP (Laryngeal adductor paralysis): biochemical pActivity 4.52
- MAPT (microtubule associated protein tau): biochemical pActivity 4.35
- POLB (DNA polymerase beta): biochemical pActivity 5.55

Compound: PD233353
